# regulation of ossification

Organism: Danio rerio
Source: FishEnrichr library Phenotype GeneRIF Predicted zscore
Set type: genes predicted for the term from their co-expression with genes already linked to it

Genes (61):
vangl2, alcamb, dvl2, dusp6, ptch2, arf1, bms1, cemip2, gata6, ajuba, fbn3, fgf3, fzd2, jam3b, fgfr1a, cdh2, znf503, fzd7a, ism1, gli2a, panx1a, fbl, ephb4b, elavl1a, sae1,
creb3l2, vclb, igf2bp1, id1, krt8, plod1a, dld, rbmx, sdc2, dtnba, frem1b, lamb1a, boc, ror2, wls, fzd7b, col18a1a, etv4, pes1, pard6gb, ybx1, net1, col4a5, rock2a, plxnb2a.1,
smarca4a, wnt5b, amotl2a, rab11a, yap1, ctnna1, smo, gspt1l, lfng, gpc4, myh10
